SPZ1 (spermatogenic leucine zipper 1)
Homo sapiens, ChEA3 tissue library, lymphatic

Content: genes co-expressed with the factor in samples of this tissue

Co-expressed genes (300):
RPS15AP27, RESP18, TAAR4P, CYLC1, RP11-192B18.1, USP9YP8, RARRES2P10, PRR13P7, USP9YP20, CYP4F9P, AC023128.2, GS1-388B5.4, KRT8P51, ZNF736P11Y, RP11-11A9.2, RP11-11A9.1, RP11-69L16.6, OR6R1P, RP5-892G5.2, KRT18P27, TAS2R16, RP5-879K22.1, CICP22, RP11-72K17.2, KATNBL1P4,
RP11-151G12.2, SLC25A39P2, RP11-316E14.2, RP11-366I13.3, RP11-629P16.1, PRMT5P1, KRT18P42, RP1-232L22__A.1, RP11-445O16.2, RP11-351E7.2, CYCSP33, RP4-635A23.3, ZFRP1, SULT1C2P2, RP11-613F22.7, SLC9B1P2, RP1-97D16.1, FRG2DP, AC025750.7, HOXB1, RP11-751L19.1, RP11-366M4.17, CTA-85E5.7, OR2AF1P, TCP11X1,
SETP20, FKBP4P7, OR7H1P, AC004159.1, TRBVA, CYP11B1, P2RY10BP, AC034198.7, BUB1B-PAK6, VDAC1P12, RPL7L1P11, RP11-322L17.1, SUPT20HL1, KRT18P8, CCT4P1, AC009517.2, IMPDH1P4, RPL35AP3, RP11-739N20.3, SEPHS1P7, ALG1L3P, SEM1P1, E2F6P3, RP11-331F4.1, AC127383.1,
RP11-556O9.3, DAZAP2P1, HMGN1P26, RPS12P31, SDC4P, NDUFA5P3, RP11-47F1.1, NCAPGP1, RP11-644F5.12, KRASP1, MTCO3P29, TEKT3, AC007562.1, RP11-578F21.9, DEFB112, AC012075.1, RP3-352A20.1, OR7E25P, RP11-429O2.1, RP11-960H2.1, RP11-719N22.1, AC005722.4, ACER1, RP6-29D12.2, RP11-18B3.3,
RP11-312J18.3, RP11-212J19.1, OR6D1P, XXBAC-B33L19.10, RP11-449J3.3, MTND4P1, HMGB3P2, RP11-582E3.5, RP11-476I15.5, MTND2P16, AC004854.5, RP13-34L8.8, RP11-753C18.8, RP11-19P22.7, RP11-283C24.2, ABHD17AP9, MTND2P7, RP11-278L15.7, DNAJA1P5, COX20P2, UBTFL3, AF003529.2, RP11-730A19.7, SLC35G3, PPP6R2P1,
AC079753.5, AC124944.4, AC152010.1, RP11-157L3.3, RP11-98P2.1, RP5-1128N12.2, ARAFP2, C16orf96, RP11-1003J3.1, ABC9-43961700F1.1, C6orf58, RP11-294L11.1, MTATP6P18, RP11-109E12.4, ACTR3P2, RP11-393N21.1, POM121L13P, VN1R31P, RP11-715F10.6, VN1R66P, RP11-359P18.8, MRRFP1, UBE2V1P10, RP11-143E21.1, OR10P1,
RP11-344L13.1, RP11-515C16.7, RP11-293B20.2, RPL9P15, RBM22P13, OR51N1P, RP11-321A17.3, CRYBA1, RP11-1007J8.1, AP000647.3, KRT127P, SMC4P1, RP11-126D17.1, NIPA2P1, RP11-118H4.3, GRXCR2, CLK3P2, SLC25A5P4, OR4A6P, RCC2P3, HPRT1P3, MTND5P4, RP11-345P4.11, RP11-19G24.2, RP11-329N22.2,
RP11-313I2.13, GCSHP2, CEND1P1, RP11-1149M3.2, LHX5, RP3-474G15.1, CTD-2323K18.2, AC009477.7, MTND1P28, AC079112.1, AP000593.5, CABYRP1, RP11-209D20.2, GJA1P1, OR6C74, CH507-145C22.2, IQCF4P, RP11-680L20.1, SNRPCP1, RP11-331H13.1, NUP210P1, SPANXN1, RPS24P7, RPL23AP69, NPAP1P7,
RP11-692E14.1, RP11-710E1.1, RP11-38O14.5, RP5-1024G6.9, RP11-408E5.6, ZIC3, TPSD1, RPL10AP3, RP4-796I17.5, RP11-300I6.5, RP11-478B9.2, RP11-493E3.2, RP11-68E19.1, RP11-554D14.1, SPATA31D2P, KRT8P45, RP11-111A24.2, RP11-382B18.3, RP11-572F4.1, HMGB3P17, AC004938.5, KRTAP10-3, RP11-361M4.1, MTCYBP27, AC005034.2,
CYP2A7P1, PRSS45P, RP11-380I10.3, CCND3P2, RP11-106J23.1, AHCYP3, RP11-80F22.8, FAM47DP, RP11-578F21.2, RP11-696N14.3, RP11-548K12.4, SPATA31E2P, RP11-344L21.1, RPS26P43, RP11-75L1.6, TRIM51JP, SLC25A15P4, RP11-163O19.1, GPR139, RP11-492I2.1, ZACNP1, OR1E3, TEKTL1, USP17L14P, CTB-2L9.1,
MTND4LP24, SPATA3, RP11-160A9.3, RP11-18O11.2, KARS1P1, RP11-438O11.1, RP4-583P15.14, OR52X1P, RP11-529G21.3, RP11-702C7.2, GLUD1P9, PPIAL4C, CTB-63M22.1, ACTRT1, ARL6IP1P3, CKBP1, OR7A15P, ATP5PBP4, SALL1P1, WBP1LP6, DPPA2P1, PPIAP28, DYNLL1P6, RP11-75A9.1, TRGV6,
RP11-21I4.2, RP11-467D10.2, RP1-159A19.3, RAP1BP2, GPR32, KB-1683C8.1, OR4K8P, PRELID3BP6, RP11-203F10.1, RP11-15E1.4, LARP4P, CBY2, AC013269.5, GPS2P2, SPANXA1, SPANXA2, RP11-505K1.1, SAGE3P, RP11-565H13.3, AKR1B1P4, RP11-136H13.2, UBE2DNL, UGT1A13P, KRT8P3, RP5-837I24.5
